# mitochondrial complex V (ATP synthase) deficiency nuclear type 4B

Organism: Mus musculus
Source: Alliance of Genome Resources disease annotations
Evidence codes: IEA electronic annotation

A mitochondrial complex V (ATP synthase) deficiency nuclear type 4 characterized by onset at birth of horizontal and vertical nystagmus, abnormal primitive reflexes, and tonus dysregulation, followed by fatal encephalopathy that has material basis in autosomal recessive inheritance.

Associated genes (1):
- Atp5f1a (ATP synthase F1 subunit alpha): implicated via orthology, IEA based on ATP5F1A (Hsa)

Identifier: DOID:0070462
Synonyms: MC5DN4B; mitochondrial complex V (ATP synthase) deficiency, nuclear type 4B, encephalopathic type
Parent terms: is a autosomal recessive disease; is a mitochondrial complex V (ATP synthase) deficiency nuclear type 4
